Organism: Schizosaccharomyces pombe
Source: PomBase single-locus phenotype annotations

Genes whose perturbation gives this phenotype (1):
- bqt4 (integral nuclear inner membrane protein Bqt4): bqt4-IDR(364-413) (other, Overexpression, microscopy) PMID:38825008

Further genes annotated to more specific terms (19):
ago1, alm1, ark1, cnp1, cut8, dcr1, dsh1, klp9, lem2, mad1, mts4, nup132, nup60, pmt3, rae1, rpn11, rpt2, rpt3, sty1

Phenotype: abnormal protein localization to nuclear periphery
A cell phenotype observed in the vegetative growth phase of the life cycle in which the localization of a protein to the nuclear periphery is abnormal. The nuclear periphery is the portion of the nuclear lumen proximal to the inner nuclear membrane.
Identifier: FYPO:0002338
Synonyms: abnormal protein localisation to nuclear periphery; abnormal protein localization to nuclear periphery during vegetative growth
Parent terms: is a abnormal protein localization to nucleus during vegetative growth
Child terms with annotated genes: decreased protein localization to nuclear periphery (6); abolished protein localization to nuclear periphery (11); increased protein localization to nuclear periphery (2); decreased protein localization to nucleus during mitotic interphase (3)
